Organism: Homo sapiens
Source: Enrichr library Rare Diseases GeneRIF ARCHS4 Predictions
Set type: genes associated with a disease
Resource: https://www.ncbi.nlm.nih.gov/gene/about-generif

Genes (200):
A2ML1, ABCA12, ABCC6, AC008072.1, ACOT11, ACSM2A, ACSM2B, ACSS3, ADAMTSL3, AFDN, AKR1B15, AL023806.1, ALDH7A1, ALOX12B, ANXA8L1, AP002962.1, ARHGAP28, AS3MT, ASAP3, ASB3, ASPA, ATP1A4, C4BPB, CASP14, CCDC122,
CCDC125, CCDC148, CCDC169, CCDC30, CDKL5, CDON, CDSN, CERS3, CFAP69, CLCA2, CLN5, CNTNAP3B, COL4A6, COL9A3, CPAMD8, CTC-518B2.8, CTD-2182N23.1, DEFB4A, DISP2, DMKN, DNM1P51, DSC2, DSC3, DSG3, DSP,
DUOX1, DUOXA1, EFCAB6, EPB41L4A, ERVW-1, FAM153B, FAM153CP, FAM221A, FAM228B, FAM47E, FAT2, FBXO15, FGFR2, FLRT2, FOXE1, FRK, FSIP2, GJB5, GJB6, GLI3, GNRHR2, GOLGA6L9, GPR137C, GRHL1, GRHL3,
GSDMA, GSTO2, HNRNPA1P54, HSD17B2, HTN1, IGFL4, IL36G, IL36RN, INTU, IVL, IYD, KANK1, KCNJ16, KCNJ5, KCNMB1, KCNV1, KIAA1328, KLB, KRT14, KRT16, KRT6A, KRT6B, KRT6C, KYNU, LINC02898,
LIPG, LOXHD1, LRP2, LY6G6C, LYPD3, MBD5, MCF2L2, MGARP, MPDZ, MYLK3, MYOC, MYORG, NCCRP1, NECTIN1, NOPCHAP1, NPIPB4, NXNL2, NYNRIN, OBSL1, ODF2L, OLA1P3, OPA3, PCARE, PCDHA4, PGLYRP3,
PGLYRP4, PI3, PKP1, PLA2G4D, PLA2G4E, PLEKHA5, PLEKHG5, PLXNB1, PNLIPRP3, POTEC, PPIAL4G, RASEF, REXO1L1P, RGN, RGS12, RILPL1, RP11-10O17.1, RP11-124L9.2, RP11-153M7.3, RP11-455G16.1, RPAP2, S100A7, S100A7A, SACK1C, SACK1F,
SBF2, SCUBE1, SDK2, SERPINB13, SERPINB4, SFN, SHC4, SLC26A7, SLC27A5, SLC4A11, SLC5A5, SLC9A4, SPATA6L, SPRR1A, SPRR1B, SPRR2E, SPRR2G, SPTLC3, SRD5A1, SRGAP3, STARD9, STK33, SUCLG2P4, SYNE2, TCTN1,
TENM4, TEX35, TEX9, TG, TGM1, TIGD1, TMEM212, TMEM40, TP63, TPH2, TPO, TRIM29, TRIM73, TSHR, UGGT2, UTS2B, WFDC5, WTIP, ZBTB8B, ZC3H11D, ZNF445, ZNF471, ZNF670-ZNF695, ZNF704, ZNF750

Set: Deafness autosomal recessive 51
